Organism: Macaca mulatta
Source: Gene Ontology annotations
Aspect: molecular function
Evidence codes: IEA electronic annotation

Genes annotated directly: enables, IEA (7):
MED25, TACC1, VDR, NRIP1, RARG, NR1H4, ARID5A

GO term: nuclear retinoid X receptor binding
Binding to a nuclear retinoid X receptor.
Identifier: GO:0046965
Synonyms: RXR binding
Parent terms: is a nuclear retinoic acid receptor binding
